Organism: Mus musculus
Source: Alliance of Genome Resources disease annotations
Evidence codes: IEA electronic annotation

Associated genes (1):
- Ercc8 (excision repaiross-complementing rodent repair deficiency, complementation group 8): implicated via orthology, IEA based on ERCC8 (Hsa)

Disease: Cockayne syndrome A
A Cockayne syndrome that has material basis in homozygous or compound heterozygous mutation in the gene encoding the group 8 excision repair cross-complementing protein on chromosome 5q11.
Identifier: DOID:0080907
Synonyms: Cockayne syndrome, classical; Cockayne syndrome type 1; Cockayne syndrome type A; CSA; group A Cockayne syndrome; Type I Cockayne Syndrome
Parent terms: is a Cockayne syndrome
